Organism: Candida albicans SC5314
Source: Gene Ontology annotations
Aspect: molecular function
Evidence codes: IEA electronic annotation

Genes annotated directly: enables, IEA (6):
SSP96, CAALFM_C305840WA, FMO2, CAALFM_C207840WA, FMO1, IFK2

GO term: N,N-dimethylaniline monooxygenase activity
Catalysis of the reaction: N,N-dimethylaniline + NADPH + H+ + O2 = N,N-dimethylaniline N-oxide + NADP+ + H2O.
Identifier: GO:0004499
Synonyms: dimethylaniline monooxygenase (N-oxide-forming) activity; methylphenyltetrahydropyridine N-monooxygenase activity
Parent terms: is a oxidoreductase activity, acting on paired donors, with incorporation or reduction of molecular oxygen, NAD(P)H as one donor, and incorporation of one atom of oxygen
